Transcription factor: ZNF653 (zinc finger protein 653)
Species: Homo sapiens
Database: ChEA3 tissue library, breast
Content: genes co-expressed with the factor in samples of this tissue

Co-expressed genes (300):
DCAF15, ZNF205, XAB2, FKBP8, HGS, TAF6L, SF3A2, SMARCA4, FAAP100, PNKP, CEP131, ATP13A1, SNAPC4, UBALD1, PTOV1, OGFR, TRMT1, KPTN, RING1, MIB2, SIRT6, DHX34, FZR1, NOC4L, EVI5L,
KLC2, SYMPK, WDR24, CC2D1A, ZNF784, FASTK, TYK2, ZNF865, MYL5, MAP2K7, GPS1, RABL6, POLD1, RAVER1, PPP1R12C, SARS2, SPPL2B, SSBP4, SIX5, MIER2, ZBTB48, CLASRP, RPUSD1, TRMT2A, ECSIT,
SHARPIN, MVB12A, ATG4D, THOC6, SCAF1, IRF2BP1, PRR22, PPAN-P2RY11, CHTF18, ZNF282, FBXW5, ZC3H3, DUS1L, SPATC1L, ZNF837, POLRMT, MED25, PPP1R16A, FIZ1, THOP1, TELO2, ADCK5, PPAN, TECR, WDR18,
HSF1, RHOT2, CTU2, GLI4, ANKRD11, SLC66A1, MBD3, AKAP8L, IDUA, TP53I13, MAP1S, ANAPC2, TBL3, SHKBP1, TSSC4, COPE, RP11-514P8.6, NOXA1, NEURL4, MCRIP1, ACAP3, FBXL19, MAPK8IP3, ZNF787, ABHD16B,
NELFB, VPS9D1, RABEP2, TMEM259, SAMD1, HDAC10, PIAS4, PGLS, PCYT2, STRN4, EHMT2, WASH7P, BRF1, TAF1C, MAD1L1, TAF6, RP5-867C24.1, DMPK, PELP1, C1orf159, ALDH16A1, CCHCR1, ZNF628, HOOK2, ZBTB17,
ARHGDIA, LRRC45, MAP3K11, CAPN15, RP11-274B21.3, PLEKHN1, CCDC137, CTBP1, SCRIB, BORCS8-MEF2B, IRF3, MIIP, STX10, ASPSCR1, CAPN10, TMEM86B, CCDC61, ZFPM1, DDX41, RTEL1-TNFRSF6B, SLC4A2, RASSF7, NSRP1P1, DNM2, TRAF2,
MED16, ZNF777, DVL1, XRCC3, LIME1, UCKL1, GPSM1, PHRF1, INPP5E, PIDD1, ZFTRAF1, ENKD1, SH3GL1P3, LMF2, PAK4, ATP13A2, RP11-83A24.1, ARMC6, PIGQ, KEAP1, ARFGAP1, NPDC1, LRRC56, MAP2K2, CSNK1G2,
SAFB2, CHERP, LRCH4, CLCN7, LONP1, TMEM161A, RFNG, TBC1D17, STK11, HACL2, ZNF668, RAD23A, AGAP3, RAB40C, SNAPC2, ATG4B, ZNF775, TEPSIN, TMEM175, CCDC124, MRPL4, BOP1, TUBGCP2, CCDC154, GTF2F1,
CDC37, PAXX, PTPN23, SLX1A, STK25, DOHH, EPN1, NDOR1, BCAT2, KCTD13, ARMC5, RP11-616K22.1, HRAS, WASH3P, HSPBP1, BICRA, DDX49, PPP1R37, TCEA2, ZNF579, DHPS, GRAMD1A, CPTP, FBXL12, ZFYVE28,
ZFPL1, PRKCSH, RNF31, FBRSL1, PFKL, HES4, FPGS, CNKSR1, CPSF1, TSC2, ZNF213, LZTS2, RHPN1, DPP7, FAHD2CP, NR1H2, RBM42, SCNN1D, GPR137, E4F1, ARHGAP33, RECQL4, METTL26, SPATA2L, PKN3,
SUPT5H, SLC25A10, ZNF316, CFAP410, SLC75A1, YJU2B, TRPT1, PTDSS2, BAG6, SPRN, WASH2P, TNK2, HIP1R, RAB11B, SKIC2, PEX10, RP11-34P13.15, PNPLA7, HMG20B, INPPL1, AP3D1, HEXD, KIFC2, ZNF524, D2HGDH,
BTBD2, SART1, ABHD17A, LMF1, TRMT61A, TBC1D10B, B4GALNT4, RNH1, INTS1, TEKTIP1, TRAPPC14, RBBP8NL, LCAT, PA2G4P4, HAGHL, DNASE1L2, DGKQ, TMUB1, SLC2A4RG, WDR6, NCKAP5L, TRABD, SLC38A10, PRPF31, TCIRG1
